trans-Golgi network to recycling endosome transport
Bos taurus, Gene Ontology annotations

The directed movement of substances, in membrane-bounded vesicles, from the trans-Golgi network to the recycling endosomes.

Identifier: GO:0044795
Parent terms: is a endosomal transport
Aspect: biological process
Evidence codes: ISS sequence or structural similarity

Genes annotated directly (1):
- RAB13 (RAB13, member RAS oncogene family): involved in, ISS
